E2F8
Homo sapiens, miEAA, miRTarBase mature

microRNAs (45):
hsa-let-7a-3p, hsa-let-7b-3p, hsa-let-7f-1-3p, hsa-let-7f-2-3p, hsa-miR-1185-1-3p, hsa-miR-1185-2-3p, hsa-miR-1250-3p, hsa-miR-1258, hsa-miR-125a-3p, hsa-miR-1277-5p, hsa-miR-1468-3p, hsa-miR-190a-3p, hsa-miR-192-5p, hsa-miR-19a-3p, hsa-miR-19b-3p, hsa-miR-2113, hsa-miR-215-5p, hsa-miR-223-5p, hsa-miR-300, hsa-miR-3152-3p, hsa-miR-33a-3p, hsa-miR-381-3p, hsa-miR-3924, hsa-miR-4423-3p, hsa-miR-4475,
hsa-miR-4477b, hsa-miR-4528, hsa-miR-4666a-3p, hsa-miR-4698, hsa-miR-4789-5p, hsa-miR-5011-5p, hsa-miR-511-3p, hsa-miR-548aj-5p, hsa-miR-548aw, hsa-miR-548f-5p, hsa-miR-548g-5p, hsa-miR-548x-5p, hsa-miR-570-3p, hsa-miR-574-5p, hsa-miR-6716-5p, hsa-miR-6844, hsa-miR-6867-5p, hsa-miR-6892-5p, hsa-miR-7856-5p, hsa-miR-98-3p
